Transcription factor: ZNF587 (zinc finger protein 587)
Species: Homo sapiens
Database: ChEA3 tissue library, fibroblast
Content: genes co-expressed with the factor in samples of this tissue

Co-expressed genes (300):
MCF2L2, RPS6KA5, FAM221A, ZNF556, KLRD1, ZNF8, SFXN2, MYLK3, HINFP, LRIG2, ZNF445, CA5A, ZNF562, CCDC125, ZNF674, PCDHA4, NIBAN3, INTU, IKZF3, HELB, TRIM73, ACOT11, ZNF382, ZNF383, KCNB1,
LAIR1, SACK1F, INPP5B, ZNF793, ZNF665, ADAMTSL3, PTCHD1, HAMP, MDM4, FCAR, FAM228B, FAM227A, NOPCHAP1, RP11-307A17.2, SPN, CNKSR3, ZNF713, ZC3H12D, AGO3, C15orf40, SCAND2P, C4orf36, MRPS17P1, ABHD1, PEX26,
IGSF6, TMEM212, HERC2P5, HERC2P8, TCF23, MPV17L, L2HGDH, SMAD2, AC111200.2, CFAP69, TMEM266, METTL2B, FRRS1L, GPATCH2L, TSLIG3C, EYS, PGM5P2, ZNF814, ZNF506, ZNF850, FSIP2, PRRG4, TAF8, CACNG8, ASTN2,
CCDC122, UNC80, NOS1, ADGRD2, KIAA1328, RP11-153M7.3, SPIB, NAIP, SFT2D2, SCAI, FTO, CFLAR, DNAAF1, MBD5, ATP9B, CHST6, CEACAM1, ZFP14, ZNF765, HERC2P9, FRK, CYSLTR1, AL023806.1, ATP10B, C2orf81,
KYNU, PARP15, MIPOL1, ACOXL, IRGQ, SLC1A6, RNF125, WDPCP, TMEM182, ADGRF1, MTO1, ZNF844, ZNF835, SGSM1, STK33, ZBTB25, FAM241A, RPAP2, POLR2J3, CHD2, LINC02210, TSSC2, SH2D3A, REL, ZNF551,
EPB41L4A, TMEM192, KLHL6, ZNF891, NMNAT1, RP11-586D19.1, TIGD1, SLC28A2, RIMS2, ZNF788P, RP11-10O17.1, GOSR1, NOTCH4, SMG1P1, LRRC57, NCMAP, WHAMMP2, TRIM58, NLRP12, GK5, CYP3A5, DNAL1, CATSPERG, MORC4, METTL21A,
KPNA5, ODF2L, C5AR2, HLA-DQA1, ZC3H11D, OPHN1, SULT1B1, ORC4, ZNF519, ZIM3, PPP5D1P, LRCH3, ASB3, KIR3DX1, C4BPB, CFAP92, RP11-124D2.7, ZBTB37, ATP6V0D2, DRC8, RP5-1000K24.2, CTCFL, PDE6A, ZNF264, SLC24A4,
REXO1L1P, CCDC142, ADGRG2, NUGGC, TSPAN10, SLC15A1, RBM28, ZNF829, YWHAQP5, BLOC1S6, ARID1B, STMND1, CCL28, ZNF471, GREB1, ZNF843, ERVW-1, INO80C, TMEM145, GNRHR2, ATP6V0A2, ASB18, PLIN5, XPNPEP3, CLEC7A,
TBC1D8B, CFAP54, KIF6, SPACA6, AC156455.2, MAB21L3, XKR9, NKTR, SYTL1, EPC1, MTRFR, SLFN12L, TTYH1, ZNF431, CD84, ATP1A4, SMYD4, ETF1P2, ATCAY, ZNF766, BORCS8, TMEM45A, PSPN, DHODH, C12orf76,
MYORG, CEP95, ZNF670-ZNF695, RASEF, ZNF280D, SPATA6L, CCDC30, TNFRSF9, TMEM120B, HEMK1, ANKLE1, HTN1, RASGRP3, SEC14L6, XRCC2, GYG2P1, EFHC1, SULT1C2, DMAC2L, ORC6, SERPINA10, CCL22, TERB1, ANKRD30B, ZKSCAN3,
ZNF500, CEACAM22P, TLCD3B, MAPKAPK5, ZCCHC8, WHAMMP3, ACACB, AC110926.4, OPRD1, ATXN2, ZNF37A, GABPB2, ANKRD36BP2, CAPS, GSTO2, TOGARAM2, RNFT2, GALR1, GNG4, CCDC24, POLN, C2orf92, NPIPB4, EHMT1, KCNA7,
CCDC144BP, ZNF169, ZNF675, CATSPERB, PDE12, TRIM52, AL354828.1, BPTF, TTC16, ABCA13, PLA2G4D, ZNF789, RP11-551L14.4, KANSL1, FBXL20, ABI2, RP11-229P13.2, OTUD7B, GTF2IRD2, XKR5, ZNF620, SLC60A2, WDFY2, AFG2A, STAG3L5P
